Organism: Homo sapiens
Source: Harmonizome dataset PFOCR Pathway Figure Associations 2024
Set type: pathway
Association: protein-pathway associations extracted from figures in published literature
Measurement: association by literature curation

Genes (16):
FAS GCK CAT CD14 EPO RPL26 RPS25 RPL34 RPL9 DAXX RPS13 RPS29 RPS17 STAM RPS7 RPL17

Gene list: PMC2990745__F1
Examples of pathways shared by a signature hub from the Wang dataset and a signature hub from the Desmedt dataset (Pathway Figure Optical Character Recognition, )
Study: PMC2990745
Link: https://pfocr.wikipathways.org/figures/PMC2990745__F1.html
